Factor: FOXS1 (forkhead box S1)
Species: Homo sapiens
Database: ChIP-Atlas target genes
Method: ChIP-seq peaks within 1 kb of the transcription start site, averaged over public experiments; at most 1,000 genes are listed

Genes ranked by mean peak score (240):
NPAS4, ECH1, P4HB, ARID4A, BMAL1, ALDH3B1, PGP, DOLPP1, MPND, CNOT1, MTRNR2L2, AP3M2, IQSEC3, TYW2, NEDD4, SLC45A4, HTR5A, VPS29, RAD9B, PDE4A, RAB37, AKR1E2, NKAP, XKR7, BAX,
UBALD2, CPLX2, PPP5D1P, CALM3, TDRKH, SLC39A3, TSLIG1, RBBP4, SIRT4, WDR74, SKA2, PRR11, PLD3, C19orf47, BABAM1, UBE3C, UCKL1, CELSR3, TRIB1, SUMO2, DNPEP, DHX40, CYB561, KPNB1, INTS1,
CHD4, SNRPA, ACTMAP, WBP1, SUPV3L1, SNAP25, ANK1, DRG2, HOXB13, RPS14, ZNF473, VRK3, ZNF628, ZFYVE27, CDK5RAP3, MTRNR2L8, LNPEP, CWC25, RBBP5, CCDC97, VPS33A, CBLL1, ARHGDIA, C12orf57, PEMT,
FRA10AC1, RRP1B, HSF2BP, DHX8, TBC1D15, NFE2L1, SMARCD2, SNF8, MCM7, BCL7C, AP4M1, TRIP4, FAM53C, CDC25C, L1CAM, ANKRD40, CTSF, SCRIB, TOM1L2, DRC3, SNX16, GEMIN7, PPP6R1, HERC5, TTI2,
NR4A1, CASC3, DUS1L, RAD9A, HM13, FRAT2, WEE1, MPV17L2, USP17L5, USP17L30, USP17L29, USP17L28, USP17L27, USP17L26, USP17L25, USP17L24, GLRA1, PRAF2, MRPL27, EME1, RNF44, CCR7, ZNF282, HPCA, VASP,
CAMLG, CYB5R4, BARHL1, SRP19, CABIN1, SEC24C, AURKAIP1, PSMF1, ENOX2, AP3S2, WDPCP, TSEN54, MDH1, CASKIN2, SMDT1, NRBF2, PIP4P1, OPLAH, TBL1X, ING4, COMMD4, CHGB, ATL3, REXO4, TEPSIN,
NME1-NME2, NME1, NDUFAF8, CDIP1, ZNF280D, WDR11, NOP53, SMG8, RNF213, PLEKHM3, E2F6, SNRNP35, AQR, ZNF461, SAE1, SECISBP2, OSGEP, APEX1, KDM3A, FEM1A, IKBKG, EIF2D, CDK12, B3GAT3, TBCB,
POLR2I, LUC7L3, AXL, FRAT1, SNRPB2, RXRA, ZBTB45, WDR90, MCOLN1, SUPT7L, SLC4A1AP, MVK, KANSL3, CMTM3, SCAMP5, ZC3H6, TMED1, MARCHF8, USP30, AATF, TBC1D17, RAMAC, MAF1, AKT1S1, SRFBP1,
RNASEK, TEDC1, SQSTM1, RNF130, KAT5, FAM107B, CCDC137, FTL, CDK5RAP2, STAT3, CLPB, MCRIP1, EIF1AD, BANF1, SF3B6, ISG20, FAM228B, DCTN4, COPS6, CCDC80, RCCD1, SBNO1, IPO4, HNRNPUL1, ALKBH3,
IFT56, GABARAPL1, RPS5, NUMBL, PAFAH2, ADNP, CCPG1, PIERCE2, TMEM147, C2CD5, RFFL, TOLLIP, TARBP2, PSMD9, HPD
